Disease: monilethrix 3
Species: Rattus norvegicus
Database: Rat Genome Database disease ontology annotations
Description: A hair disease that is characterized by periodic narrowing ('beading') along the hair shaft visible on microscopy and that has material basis in heterozygous mutation in the KRT83 gene on chromosome 12q13.
Identifier: DOID:0061153
Synonyms: MNLIX3
Parent terms: is a monilethrix
Evidence codes: ISO sequence orthology

Genes annotated directly (1):
- Krt83 (keratin 83): ISO from OMIM; ISO from ClinVar PMID:15744029
